Transcription factor: SGF29 (SAGA complex associated factor 29)
Species: Homo sapiens
Database: TransmiR v3, ChIP-seq

Level 1: binding at a predicted promoter (9):
hsa-mir-4734, hsa-mir-12136, hsa-mir-4530, hsa-mir-6784, hsa-mir-7850, hsa-mir-7-3, hsa-mir-4726, hsa-mir-4521, hsa-mir-4738

Level 2: binding at a promoter supported by high-throughput data (6):
hsa-mir-3677, hsa-mir-6755, hsa-mir-940, hsa-mir-6769a, hsa-mir-1256, hsa-mir-4485
